# Tongue-vein Endothelial Cell

Organism: Homo sapiens
Source: Enrichr library Tabula Sapiens
Set type: marker genes of a cell type
Resource: https://tabula-sapiens-portal.ds.czbiohub.org/

Genes (100):
IFITM3, ACTG1, CD74, HLA-E, MT-CO3, ACKR1, TMSB4X, RPL30, MGP, RPL9, VIM, TXNIP, RPL37A, MT-ATP6, RPL35A, RPL5, EEF1A1, RPLP1, RPS3, RPL36, RPS8, RPS29, RPL32, MT-CO1, RPS14,
TPT1, RPL28, RPS4X, RPL6, NFKBIA, RPS21, MT-ND4, RPL41, RPL10A, RPL19, RPS20, RPS23, MT-CYB, CAV1, RPL15, MT-CO2, RPL18A, RPS5, SELE, RPL37, MT-ND3, RPL27A, JUN, ITM2B, RPS2,
SPARCL1, RPL34, RPL7A, RPL8, SOCS3, RPS27, RACK1, RPS6, RPS16, MT-ND2, IFI27, RPLP2, RPS28, RPS7, ZFP36, VWF, RPS27A, RPS19, RPL3, RPL13A, RPS15, GSN, RPL12, RPS3A, RPL35,
RPS9, EIF1, RPS11, RPL38, CLU, RPL29, RPS18, RPL21, RPL11, S100A6, RPL39, FOS, RPS24, RPS13, RPL18, HSP90AB1, B2M, MT-ND5, TMSB10, PTMA, RPL26, ADIRF, FAU, RPS15A, MT-ND1
